# Schimke immuno-osseous dysplasia

Organism: Rattus norvegicus
Source: Alliance of Genome Resources disease annotations
Evidence codes: IEA electronic annotation

A spondyloepiphyseal dysplasia characterized by short stature with hyperpigmented macules, unusual facies, proteinuria with progressive renal failure, lymphopenia with recurrent infections, and cerebral ischaemia. It has material basis in mutations in the SMARCAL1 gene.

Associated genes (1):
- Smarcal1 (SNF2 related chromatin remodeling annealing helicase 1): implicated via orthology, IEA based on Marcal1 (Dme), SMARCAL1 (Hsa), Smarcal1 (Mmu), smrc-1 (Cel)

Identifier: DOID:0060490
Synonyms: immunoosseous dysplasia Schimke type; Schimke immunoosseous dysplasia; Schimke syndrome; SIOD; SMARCAL1-RELATED DISORDER; spondyloepiphyseal dysplasia - nephrotic syndrome
Parent terms: is a autosomal recessive disease; is a spondyloepimetaphyseal dysplasia; is a nephrotic syndrome; is a arteriosclerosis; is a primary immunodeficiency disease; is a pulmonary embolism
